Organism: Caenorhabditis elegans
Source: WormEnrichr library Phenotypes WormBase 2018
Set type: genes associated with a phenotype

Genes (359):
apc-11 apm-1 asd-2 B0280.9 B0511.6 bcl-11 bli-4 bltp-3B byn-1 C16A3.5 C16A3.6 C34C12.8 C35D10.5 ccb-1 cdk-12 CE7X_3.2 cest-17 cnx-1 cogc-1 col-117 col-125 col-180 col-3 cpl-1 csnk-1
deb-1 did-2 egl-18 egl-27 ekl-4 elo-5 elpc-2 elt-2 emg-1 erh-2 etfb-1 F13H6.10 F13H6.13 F13H6.16 F13H6.24 F45G2.8 F45G2.9 F53E2.2 F59B2.3 fars-1 gfl-1 hcp-4 hgrs-1 hlh-6 hmg-1.2
hnd-1 htz-1 ifb-1 ifo-1 ima-3 imb-1 inx-12 inx-13 K12H4.3 K12H4.5 ketn-1 kin-15 kin-2 knl-2 lag-2 lam-3 let-1 let-10 let-100 let-102 let-105 let-107 let-11 let-110 let-114
let-117 let-12 let-121 let-131 let-133 let-14 let-140 let-141 let-142 let-143 let-144 let-145 let-148 let-149 let-15 let-150 let-154 let-159 let-16 let-160 let-162 let-2 let-23 let-24 let-25
let-26 let-27 let-273 let-274 let-276 let-282 let-284 let-3 let-301 let-302 let-304 let-314 let-316 let-317 let-324 let-326 let-329 let-332 let-334 let-335 let-336 let-337 let-339 let-34 let-340
let-342 let-343 let-348 let-349 let-35 let-361 let-369 let-37 let-373 let-376 let-381 let-383 let-388 let-39 let-392 let-393 let-394 let-4 let-40 let-402 let-403 let-405 let-407 let-409 let-41
let-413 let-415 let-417 let-422 let-423 let-426 let-436 let-439 let-440 let-441 let-443 let-444 let-449 let-452 let-455 let-456 let-458 let-460 let-464 let-466 let-467 let-468 let-473 let-474 let-478
let-481 let-50 let-501 let-510 let-511 let-514 let-515 let-518 let-52 let-522 let-523 let-524 let-526 let-530 let-54 let-541 let-542 let-548 let-55 let-571 let-572 let-573 let-577 let-578 let-580
let-582 let-583 let-59 let-593 let-6 let-60 let-611 let-613 let-615 let-620 let-621 let-624 let-625 let-627 let-632 let-633 let-635 let-636 let-640 let-641 let-647 let-648 let-651 let-653 let-66
let-68 let-69 let-70 let-702 let-705 let-706 let-707 let-713 let-714 let-716 let-722 let-734 let-75 let-761 let-764 let-765 let-766 let-767 let-774 let-778 let-786 let-852 let-855 let-92 let-97
lim-7 lin-13 lin-3 lin-49 lin-59 lpd-7 lpr-1 lpr-3 M04B2.4 mcm-4 mig-22 mrg-1 mrpl-11 mrpl-12 mrpl-16 mrpl-18 mrpl-30 mrpl-32 mrps-18C mrps-23 mrps-34 mtr-4 mua-3 mup-4 nars-1
ncbp-1 ndab-1 nhr-23 nifk-1 npp-6 nsf-1 nuo-4 pax-3 pgm-2 popl-1 ppat-1 prpf-4 prx-10 prx-19 ptc-3 ptr-2 pxl-1 R02F2.7 rac-2 rac-3 rbx-2 rfp-1 rha-2 rike-1 rnp-7
rnt-1 rol-3 rpac-19 rpb-5 rpn-13 rpoa-49 rpt-6 rsp-1 rsp-3 rsp-8 sbp-1 sem-3 set-16 smap-1 smc-4 smg-6 snap-1 snr-5 sor-1 sos-1 spc-1 spcs-3 spg-7 sptf-3 sqt-3
T20B12.3 T20B12.7 T26G10.1 tag-267 tbp-1 teg-4 tin-44 tlk-1 tra-1 trr-1 uaf-1 uba-1 ubc-7 unc-60 unc-70 utp-14 utx-1 vab-10 vha-20 vha-6 vps-22 W06E11.1 wapl-1 wdr-12 wee-1.3
Y41C4A.9 Y48A6C.1 Y48A6C.4 Y53C12B.1 zfh-2 ZK1127.3 ZK686.2 ZK899.2 znf-622

Gene list: early larval lethal WBPhenotype:0000057
